Organism: Homo sapiens
Source: Harmonizome dataset MW Enzyme Metabolite Associations
Set type: metabolite
Association: protein-metabolite associations from low-throughput or high-throughput metabolomics studies
Measurement: association by data aggregation

Genes (19):
- UGT2A1 (UDP glucuronosyltransferase family 2 member A1 complex locus)
- UGT2A2 (UDP glucuronosyltransferase family 2 member A2)
- HSD17B6 (hydroxysteroid 17-beta dehydrogenase 6)
- UGT1A7 (UDP glucuronosyltransferase family 1 member A7)
- UGT2B10 (UDP glucuronosyltransferase family 2 member B10)
- HSD17B12 (hydroxysteroid 17-beta dehydrogenase 12)
- UGT1A9 (UDP glucuronosyltransferase family 1 member A9)
- UGT2B17 (UDP glucuronosyltransferase family 2 member B17)
- UGT1A4 (UDP glucuronosyltransferase family 1 member A4)
- HSD17B1 (hydroxysteroid 17-beta dehydrogenase 1)
- UGT2B7 (UDP glucuronosyltransferase family 2 member B7)
- CYP1A1 (cytochrome P450 family 1 subfamily A member 1)
- UGT2B15 (UDP glucuronosyltransferase family 2 member B15)
- UGT1A8 (UDP glucuronosyltransferase family 1 member A8)
- UGT2B4 (UDP glucuronosyltransferase family 2 member B4)
- UGT1A6 (UDP glucuronosyltransferase family 1 member A6)
- UGT2B28 (UDP glucuronosyltransferase family 2 member B28)
- HSD17B7 (hydroxysteroid 17-beta dehydrogenase 7)
- UGT1A10 (UDP glucuronosyltransferase family 1 member A10)

Gene list: Estriol
Link: https://www.kegg.jp/entry/C05141
